SUMO ligase activity
Bos taurus, Gene Ontology annotations

Catalysis of the transfer of SUMO to a substrate protein via the reaction X-SUMO + S = X + S-SUMO, where X is either an E2 or E3 enzyme, the X-SUMO linkage is a thioester bond, and the S-SUMO linkage is an isopeptide bond between the C-terminal amino acid of SUMO and the epsilon-amino group of lysine residues in the substrate.

Identifier: GO:0061665
Parent terms: is a SUMO transferase activity; is a ubiquitin-like protein ligase activity
Aspect: molecular function
Evidence codes: IBA biological aspect of ancestor; IEA electronic annotation

Genes annotated directly (1):
- CBX4 (chromobox 4): enables, IBA; IEA

Genes annotated directly: enables, IEA (6):
EGR2, PIAS1, PIAS4, RANBP2, TRIM28, ZNF451

Genes annotated directly: enables, IBA (4):
MUL1, NSMCE2, ZMIZ1, ZMIZ2
